microRNA set: NONHSAG047196
Species: Homo sapiens
Database: miEAA, NPInter mature

microRNAs (2):
hsa-miR-192-3p hsa-miR-215-5p
